Organism: Xenopus tropicalis
Source: Alliance of Genome Resources disease annotations
Evidence codes: IEA electronic annotation

Associated genes (2):
- ogdh: implicated via orthology, IEA based on OGDH (Hsa), Ogdh1 (Dme)
- ogdhl: implicated via orthology, IEA based on Ogdh1 (Dme)

Disease: oxoglutarate dehydrogenase deficiency
An amino acid metabolic disorder that is characterized by infantile and pediatric onset basal ganglia-associated movement disorders, hypotonia, developmental delays, ataxia, and seizures and that has material basis in homozygous mutation in the oxoglutarate dehydrogenase gene (OGDH) on chromosome 7p13.
Identifier: DOID:0081326
Synonyms: 2-alpha-ketoglutarate dehydrogenase deficiency; 2-ketoglutarate dehydrogenase deficiency; alpha-ketoglutarate dehydrogenase deficiency; ALPHA-KGD DEFICIENCY; OGDHD; OGDH-RELATED DISORDER
Parent terms: is a autosomal recessive disease; is a amino acid metabolic disorder
